Disease: combined oxidative phosphorylation deficiency 51
Species: Drosophila melanogaster
Database: Alliance of Genome Resources disease annotations
Description: A combined oxidative phosphorylation deficiency that has material basis in homozygous or compound heterozygous mutation in the PTCD3 gene on chromosome 2p11.2.
Identifier: DOID:0112137
Synonyms: COXPD51; PTCD3-RELATED CONDITION
Parent terms: is a autosomal recessive disease; is a combined oxidative phosphorylation deficiency
Evidence codes: IEA electronic annotation

Associated genes (1):
- CG4679 (uncharacterized protein): implicated via orthology, IEA based on PTCD3 (Hsa)
